Organism: Homo sapiens
Source: Enrichr library DisGeNET
Set type: genes associated with a disease
Resource: https://www.disgenet.org

Genes (51):
DNMT3B, EXTL3, MS4A1, IL21, BCL10, ZBTB24, MOGS, TNFRSF13C, CDCA7, CARD11, TRNT1, ICOS, STX1A, CD27, TGFB1, MAN2B1, CCBE1, CR2, STAT3, CXCR4, NFKB1, PIK3R1, FAT4, CLCA4, AK2,
PIK3CD, IKZF1, DCTN4, SH2D1A, NHEJ1, TFRC, RTEL1, CFTR, MSN, CD81, RNF113A, SPINK5, CD19, SLC46A1, RBM8A, CTLA4, NFKB2, ATM, XIAP, HELLS, CCND1, ATP6AP1, PRKCD, ADAMTS3, TNFSF12,
TNFRSF13B

Set: Decreased antibody level in blood
